Organism: Homo sapiens
Source: Harmonizome dataset GO Molecular Function Annotations 2025
Set type: molecular function
Association: gene-molecular function associations from curated gene annotations
Measurement: association by literature curation

Genes (24):
ANKLE1, APEX1, APLF, ASTE1, BIVM, DCLRE1C, DNA2, ENDOG, ENDOV, ERCC1, ERCC4, ERCC5, EXO1, EXOG, FEN1, MBD4, MRE11, N4BP2, RAD50, RAG1, RBBP8, RPS3, SETMAR, ZRANB3

Gene list: DNA endonuclease activity
Link: http://amigo.geneontology.org/amigo/term/GO:0004520
